Organism: Homo sapiens
Source: Enrichr library Orphanet Augmented 2021
Set type: genes associated with a disease
Resource: http://www.orphadata.org/

Genes (101):
- ERCC6L (ERCC excision repair 6 like DNA helicase)
- GNL3L (G protein nucleolar 3 like)
- PRIM2 (DNA primase subunit 2)
- INVS (inversin)
- GSTCD (glutathione S-transferase C-terminal domain containing)
- HASPIN (histone H3 associated protein kinase)
- ZNF79 (zinc finger protein 79)
- XPO5 (exportin 5)
- UGGT1 (UDP-glucose glycoprotein glucosyltransferase 1)
- CSNK1G1 (casein kinase 1 gamma 1)
- AP4E1 (adaptor related protein complex 4 subunit epsilon 1)
- NUP188 (nucleoporin 188)
- DDX31 (DEAD-box helicase 31)
- GART (phosphoribosylglycinamide formyltransferase, phosphoribosylglycinamide synthetase, phosphoribosylaminoimidazole synthetase)
- NUP98 (nucleoporin 98 and 96 precursor)
- HEATR1 (HEAT repeat containing 1)
- NOP14 (NOP14 nucleolar protein)
- WDR76 (WD repeat domain 76)
- ALG10 (ALG10 alpha-1,2-glucosyltransferase)
- NOM1 (nucleolar protein with MIF4G domain 1)
- NUP155 (nucleoporin 155)
- POLH (DNA polymerase eta)
- SHQ1 (SHQ1, H/ACA ribonucleoprotein assembly factor)
- RAD18 (RAD18 E3 ubiquitin protein ligase)
- C5orf34 (chromosome 5 open reading frame 34)
- POP1 (POP1 ribonuclease P/MRP subunit)
- KIF23 (kinesin family member 23)
- NUP153 (nucleoporin 153)
- SMC4 (structural maintenance of chromosomes 4)
- VIRMA (vir like m6A methyltransferase associated)
- TMEM209 (transmembrane protein 209)
- CEP152 (centrosomal protein 152)
- TAF2 (TATA-box binding protein associated factor 2)
- SHCBP1 (SHC binding and spindle associated 1)
- BTN2A3P (butyrophilin subfamily 2 member A3, pseudogene)
- FANCI (FA complementation group I)
- TAF1A (TATA-box binding protein associated factor, RNA polymerase I subunit A)
- ASCC3 (activating signal cointegrator 1 complex subunit 3)
- KIF20B (kinesin family member 20B)
- STIL (STIL centriolar assembly protein)
- RBM15 (RNA binding motif protein 15)
- CDCA2 (cell division cycle associated 2)
- BRIP1 (BRCA1 interacting DNA helicase 1)
- CCDC15 (coiled-coil domain containing 15)
- TGS1 (trimethylguanosine synthase 1)
- B3GALNT2 (beta-1,3-N-acetylgalactosaminyltransferase 2)
- WDR36 (WD repeat domain 36)
- ESCO2 (establishment of sister chromatid cohesion N-acetyltransferase 2)
- ANKRD61 (ankyrin repeat domain 61)
- SF3B3 (splicing factor 3b subunit 3)
- E2F7 (E2F transcription factor 7)
- IARS1 (isoleucyl-tRNA synthetase 1)
- SPRTN (SprT-like N-terminal domain)
- POMK (protein O-mannose kinase)
- TTF2 (transcription termination factor 2)
- NDC80 (NDC80 kinetochore complex component)
- MED1 (mediator complex subunit 1)
- ZCCHC4 (zinc finger CCHC-type containing 4)
- DARS2 (aspartyl-tRNA synthetase 2, mitochondrial)
- WDHD1 (WD repeat and HMG-box DNA binding protein 1)
- RBL1 (RB transcriptional corepressor like 1)
- BRCA2 (BRCA2 DNA repair associated)
- UTP20 (UTP20 small subunit processome component)
- CEP76 (centrosomal protein 76)
- KIF11 (kinesin family member 11)
- TBCCD1 (TBCC domain containing 1)
- INTS7 (integrator complex subunit 7)
- TIPIN (TIMELESS interacting protein)
- KIF18A (kinesin family member 18A)
- UTP14A (UTP14A small subunit processome component)
- CKAP2L (cytoskeleton associated protein 2L)
- PDCD11 (programmed cell death 11)
- MTBP (MDM2 binding protein)
- NOC3L (NOC3 like DNA replication regulator)
- CENPI (centromere protein I)
- TAF1B (TATA-box binding protein associated factor, RNA polymerase I subunit B)
- UTP25 (UTP25 small subunit processome component)
- ATAD2 (ATPase family AAA domain containing 2)
- ZNF699 (zinc finger protein 699)
- NCAPG2 (non-SMC condensin II complex subunit G2)
- ANAPC1 (anaphase promoting complex subunit 1)
- ERI1 (exoribonuclease 1)
- KNL1 (kinetochore scaffold 1)
- SGO2 (shugoshin 2)
- ARHGAP11A (Rho GTPase activating protein 11A)
- NCBP1 (nuclear cap binding protein subunit 1)
- AFG2A (AAA ATPase AFG2A)
- CIP2A (cellular inhibitor of PP2A)
- NCAPD2 (non-SMC condensin I complex subunit D2)
- CENPL (centromere protein L)
- BMS1P4 (BMS1 pseudogene 4)
- NEMP1 (nuclear envelope integral membrane protein 1)
- CLSPN (claspin)
- RECQL (RecQ like helicase)
- POLR1B (RNA polymerase I subunit B)
- RFWD3 (ring finger and WD repeat domain 3)
- PRR11 (proline rich 11)
- FANCM (FA complementation group M)
- DCLRE1C (DNA cross-link repair 1C)
- ZNF280C (zinc finger protein 280C)
- MASTL (microtubule associated serine/threonine kinase like)

Gene list: Xeroderma pigmentosum variant ORPHA:90342
